GO term: phosphoenolpyruvate transmembrane transporter activity
Species: Mus musculus
Database: Gene Ontology annotations
Description: Enables the transfer of a phosphoenolpyruvate from one side of a membrane to the other.
Identifier: GO:0089721
Parent terms: is a monocarboxylic acid transmembrane transporter activity; is a organophosphate ester transmembrane transporter activity
Aspect: molecular function
Evidence codes: IDA direct assay

Genes annotated directly (1):
- Slc25a35 (solute carrier family 25, member 35): enables, IDA PMID:41850288
